Organism: Homo sapiens
Source: Harmonizome dataset GeneRIF Biological Term Annotations
Set type: biological term
Association: gene-biological term associations from literature-supported statements describing functions of genes
Measurement: association by literature curation

Genes (8):
IL12B, IL4, IL6, MIF, TNF, TNFRSF1A, TNFRSF1B, YWHAE

Set: parasitemia
